Organism: Homo sapiens
Source: Harmonizome

AKR1D1, CYP39A1, SULT2A1 (bile acid catabolic process; The chemical reactions and pathways resulting in the breakdown of bile acids, any of a group of steroid carboxylic acids occurring in bile. (Gene Ontology, GO_0030573))
CACNA1G (response to nickel cation; Any process that results in a change in state or activity of a cell or an organism (in terms of movement, secretion, enzyme production, gene expression, etc.) as a result of a nickel cation stimulus. (Gene Ontology, GO_0010045))
FZD3, FZD6 (cell proliferation in midbrain; The multiplication or reproduction of cells, resulting in the expansion of a cell population in the midbrain. (Gene Ontology, GO_0033278))
A4GALT (globoside biosynthetic process; The chemical reactions and pathways resulting in the formation of a ceramide with a core structure of GalNAc-beta-(1->3)-Gal-alpha-(1->4)-Glc(I). (Gene Ontology, GO_0001576))
SLC26A6 (mannitol transport; The directed movement of mannitol into, out of or within a cell, or between cells, by means of some agent such as a transporter or pore. Mannitol is the alditol derived from D-mannose by reduction of the aldehyde group. (Gene Ontology, GO_0015797))
CD34, PDGFB, SERPINB3 (paracrine signaling; The transfer of information from one cell to another, where the signal travels from the signal-producing cell to the receiving cell by passive diffusion or bulk flow in intercellular fluid. The signaling cell and the receiving cell are usually in the vicinity of each other. (Gene Ontology, GO_0038001))
ADAMTS3, ARG1, COL1A1, COL5A1, SERPINH1, TRAM2 (collagen biosynthetic process; The chemical reactions and pathways resulting in the formation of collagen, any of a group of fibrous proteins of very high tensile strength that form the main component of connective tissue in animals. Collagen is highly enriched in glycine (some regions are 33% glycine) and proline, occurring predominantly as 3-hydroxyproline (about 20%). (Gene Ontology, GO_0032964))
FUT7, HCK (leukocyte migration involved in immune response; The movement of a leukocyte within or between different tissues and organs of the body as part of an immune response. (Gene Ontology, GO_0002522))
ACER1, ACER2, ACER3, GBA1, SPTLC1, SPTLC2 (diol biosynthetic process; The chemical reactions and pathways resulting in the formation of a diol, any alcohol containing two hydroxyl groups attached to saturated carbon atoms. (Gene Ontology, GO_0034312))
AK9 (dcdp phosphorylation; The process of introducing a phosphate group into dCDP to produce a dCTP. (Gene Ontology, GO_0061570))
LY96, SCARB1, TLR4, TREM2 (detection of lipopolysaccharide; The series of events in which a lipopolysaccharide stimulus is received by a cell and converted into a molecular signal. Lipopolysaccharide is a major component of the cell wall of gram-negative bacteria. (Gene Ontology, GO_0032497))
AMD1, SMS (spermine biosynthetic process; The chemical reactions and pathways resulting in the formation of spermine, a polybasic amine found in human sperm, in ribosomes and in some viruses and involved in nucleic acid packaging. (Gene Ontology, GO_0006597))
GDF9, KMT2D (oocyte growth; The developmental growth process in which an oocyte irreversibly increases in size over time by accretion and biosynthetic production of matter similar to that already present. (Gene Ontology, GO_0001555))
FOXP2, NRXN1, NRXN2, SHANK3, STRA6 (imitative learning; Learning in which new behaviors are acquired through imitation. (Gene Ontology, GO_0098596))
SLC6A6 (taurine transport; The directed movement of taurine into, out of or within a cell, or between cells, by means of some agent such as a transporter or pore. (Gene Ontology, GO_0015734))
TRPV4 (osmosensory signaling pathway; The series of molecular signals initiated in response to osmotic change. (Gene Ontology, GO_0007231))
MTFMT (conversion of methionyl-trna to n-formyl-methionyl-trna; The modification process that results in the conversion of methionine charged on a tRNA(fMet) to N-formyl-methionine-tRNA(fMet). (Gene Ontology, GO_0071951))
GLRX (protein deglutathionylation; The protein modification process in which a glutathione molecule is removed from a protein amino acid by breaking a disulfide linkage. (Gene Ontology, GO_0080058))
IVL, TGM2 (isopeptide cross-linking via n6-(l-isoglutamyl)-l-lysine; The formation of an isopeptide cross-link between peptidyl-lysine and peptidyl-glutamine to produce N6-(L-isoglutamyl)-L-lysine. (Gene Ontology, GO_0018153))
CCR2 (negative regulation of eosinophil degranulation; Any process that stops, prevents, or reduces the rate of eosinophil degranulation. (Gene Ontology, GO_0043310))
SCX (tendon formation; The process that gives rise to a tendon. This process pertains to the initial formation of a tendon from unspecified parts. (Gene Ontology, GO_0035992))
FAP (melanocyte apoptotic process; Any apoptotic process in a melanocyte, the main structural component of the epidermis. (Gene Ontology, GO_1902362))
CER1, NPPC (growth plate cartilage chondrocyte proliferation; The multiplication or reproduction of chondrocytes in a growing endochondral bone, resulting in the expansion of a cell population. (Gene Ontology, GO_0003419))
SCGB1A1, SOD2 (response to silicon dioxide; Any process that results in a change in state or activity of a cell or an organism (in terms of movement, secretion, enzyme production, gene expression, etc.) as a result of a silicon dioxide stimulus. (Gene Ontology, GO_0034021))
NTF4 (formation of organ boundary; The regionalization process that specifies organ primordium boundaries resulting in a restriction of organogenesis to a limited spatial domain and keeping the organ separate from surrounding tissues. (Gene Ontology, GO_0010160))
AQP2, AVPR1A, SIPA1 (cellular response to water deprivation; Any process that results in a change in state or activity of a cell (in terms of movement, secretion, enzyme production, gene expression, etc.) as a result of deprivation of water. (Gene Ontology, GO_0042631))
LTF, SIX2 (positive regulation of chondrocyte proliferation; Any process that stops, prevents, or reduces the frequency, rate or extent of the multiplication or reproduction of chondrocytes by cell division, resulting in the expansion of their population. A chondrocyte is a polymorphic cell that forms cartilage. (Gene Ontology, GO_1902732))
EDN1, RNLS (response to salt; Any process that results in a change in state or activity of a cell or an organism (in terms of movement, secretion, enzyme production, gene expression, etc.) as a result of a salt stimulus. (Gene Ontology, GO_1902074))
AGT, NRIP1 (ovarian follicle rupture; Disruption of theca cell layer releasing follicular fluid and/or the oocyte. (Gene Ontology, GO_0001543))
APP, LRP4 (synaptic growth at neuromuscular junction; The growth of a synapse at a neuromuscular junction, the site of apposition of a motor end plate and the subneural cleft of the skeletal muscle fiber that it innervates. (Gene Ontology, GO_0051124))

Collection: GO Biological Process Annotations 2015
